# vulval development

Organism: Caenorhabditis elegans
Source: Gene Ontology annotations
Aspect: biological process
Evidence codes: IEP expression pattern; IGI genetic interaction; IMP mutant phenotype; NAS non-traceable author statement

The process whose specific outcome is the progression of the egg-laying organ of female and hermaphrodite nematodes over time, from its formation to the mature structure. In nematodes, the vulva is formed from ventral epidermal cells during larval stages to give rise to a fully formed vulva in the adult.

Genes annotated directly (69):
- alg-1 (Protein argonaute-1): involved in, IMP PMID:11461699
- apr-1 (Adenomatous polyposis coli protein;Adenomatous polyposis coli protein-related protein 1): involved in, IGI with bar-1 PMID:10766743; IMP PMID:10766743
- bar-1 (Beta-catenin/armadillo-related protein 1): involved in, IMP PMID:11560894
- bli-5 (Kunitz-type protein bli-5): involved in, IMP PMID:16500660
- chw-1 (CHp/Wrch Rho-like protein homolog): involved in, IGI with cam-1, lin-18 PMID:26208319; IGI with lin-17 PMID:26208319; IGI with lin-17, vang-1 PMID:26208319; IGI with lin-18 PMID:26208319
- cogc-1 (Conserved oligomeric Golgi complex subunit 1): involved in, IMP PMID:16354716
- cpz-1 (Cathepsin Z-1): involved in, IMP PMID:14630920
- cutc-1 (Copper homeostasis protein cutC homolog): involved in, IMP PMID:18723824
- cwn-2 (Protein Wnt-2): involved in, IGI with lin-44 PMID:15369677; IGI with lin-44, mom-2 PMID:15369677; IGI with cwn-1 PMID:16930586; IGI with mom-2 PMID:16930586
- dss-1 (putative 26S proteasome complex subunit dss-1): involved in, IMP PMID:18471277
- eff-1 (Protein kinase domain-containing protein): involved in, IMP PMID:11879640
- egl-13 (HMG box domain-containing protein;Transcription factor egl-13): involved in, IMP PMID:9834196
- egl-26 (Egg-laying defective protein 26): involved in, IMP PMID:17560977
- egl-38 (Paired box protein 5 homolog): involved in, IMP (occurs in vulF) PMID:17020758; IMP PMID:9374390
- elpc-1 (Elongator complex protein 1): involved in, IGI with tut-1 PMID:19593383
- elpc-3 (Elongator complex protein 3): involved in, IGI with tut-1 PMID:19593383
- fos-1 (Transcription factor fos-1): involved in, IMP PMID:23437011
- gld-3 (Defective in germ line development protein 3): involved in, IMP PMID:12431376
- hlh-2 (Helix-loop-helix protein hlh-2): involved in, IMP PMID:14660442; IMP PMID:21784067
- hmg-1.2 (High mobility group protein 1.2): involved in, IMP PMID:10197987
- ksr-2 (Kinase suppressor of Ras B): involved in, IGI with ksr-1 PMID:11882296
- ldb-1 (LIM domain-binding protein 1;LIM interaction domain-containing protein): involved in, IMP PMID:10993673
- lin-1 (ETS domain-containing protein): involved in, IGI with lin-45 PMID:11861555; IGI with mek-2 PMID:11861555; IGI with mpk-1 PMID:11861555; IMP PMID:11861555; 3 more
- lin-12 (lin-12/Notch intracellular domain): involved in, IGI with lin-45 PMID:11861555; IGI with mek-2 PMID:11861555; IGI with mpk-1 PMID:11861555; IMP PMID:11861555
- lin-15A (Protein lin-15A): involved in, IMP PMID:21196525
- lin-18 (Inactive tyrosine-protein kinase RYK): involved in, IGI with lin-17 PMID:15649465; IMP PMID:15649465
- lin-25 (Protein lin-25): involved in, IMP PMID:3996896
- lin-26 (Transcription factor lin-26): involved in, IMP PMID:9671593
- lin-3 (EGF-like domain-containing protein;Protein lin-3): involved in, IMP PMID:1641037; IGI with lin-56, lin-15B PMID:21196525
- lin-31 (Protein lin-31): involved in, IGI with lin-45 PMID:11861555; IMP PMID:11861555
- lin-44 (Abnormal cell lineage protein 44): involved in, IMP PMID:16930586
- lin-45 (Raf homolog serine/threonine-protein kinase): involved in, IGI with let-60 PMID:11861555; IGI with lin-1 PMID:11861555; IGI with lin-12 PMID:11861555; IGI with lin-31 PMID:11861555; 3 more
- lin-56 (Protein lin-56): involved in, IEP PMID:21196525
- lin-61 (Protein lin-61): involved in, IGI with lin-15A PMID:17409073
- mek-2 (Dual specificity mitogen-activated protein kinase kinase mek-2): involved in, IGI with let-60 PMID:11861555; IGI with lin-1 PMID:11861555; IGI with lin-12 PMID:11861555; IGI with lin-15B, lin-15A PMID:11861555
- mep-1 (MOG interacting and ectopic P-granules protein 1): involved in, IMP PMID:12088146
- mett-10 (U6 small nuclear RNA (adenine-(43)-N(6))-methyltransferase): involved in, IMP PMID:9649522
- mig-10 (Abnormal cell migration protein 10): involved in, IMP PMID:2361334
- mig-14 (Protein wntless homolog): involved in, IMP PMID:12023306
- mpk-1 (Mitogen-activated protein kinase mpk-1): involved in, IGI with let-60 PMID:11861555; IGI with lin-1 PMID:11861555; IGI with lin-12 PMID:11861555; IGI with lin-15B, lin-15A PMID:11861555; 2 more
- ncr-2 (NPC intracellular cholesterol transporter 1 homolog 2): involved in, IGI with ncr-1 PMID:15509773
- osm-11 (Notch ligand osm-11): involved in, IMP PMID:18700817
- par-1 (Serine/threonine-protein kinase par-1): involved in, IMP PMID:12490197
- ras-1 (R-RAS related): involved in, IMP PMID:24705357
- rbd-1 (RRM domain-containing protein): involved in, IMP PMID:14872060
- rtcb-1 (RNA-splicing ligase RtcB homolog): acts upstream of or within positive effect, IMP PMID:25366321
- sin-3 (Paired amphipathic helix protein sin-3): involved in, IMP PMID:17506990
- skp-1 (mammalian SKIP (Ski interacting protein) homolog): involved in, IMP PMID:12084813
- soc-2 (Leucine-rich repeat protein soc-2): involved in, IMP PMID:9674433
- spas-1 (Spastin homolog): involved in, IMP PMID:17531954
- spd-2 (Spindle-defective protein 2): involved in, IMP PMID:9649522
- spd-3 (Spindle defective protein 3): involved in, IMP PMID:9649522
- sqv-1 (UDP-glucuronate decarboxylase): involved in, IMP PMID:9927677
- sqv-2 (Beta-1,3-galactosyltransferase sqv-2): involved in, IMP PMID:9927677
- sqv-3 (Xylosylprotein 4-beta-galactosyltransferase): involved in, IMP PMID:9927677
- sqv-4 (UDP-glucose 6-dehydrogenase): involved in, IMP PMID:9927677
- sqv-5 (Chondroitin sulfate synthase sqv-5;Hexosyltransferase): involved in, IMP PMID:9927677
- sqv-6 (Xylosyltransferase sqv-6;protein xylosyltransferase): involved in, IMP PMID:9927677
- sqv-7 (UDP-sugar transporter sqv-7): involved in, IMP PMID:9927677
- sqv-8 (Galactosylgalactosylxylosylprotein 3-beta-glucuronosyltransferase sqv-8): involved in, IMP PMID:9927677
- sup-17 (Disintegrin and metalloproteinase domain-containing protein 10 homolog): involved in, IGI with lin-12 PMID:9428412
- tut-1 (Cytoplasmic tRNA 2-thiolation protein 1): involved in, IGI with elpc-2 PMID:19593383; IGI with elpc-1 PMID:19593383
- unc-101 (AP-1 complex subunit mu-1-I;MHD domain-containing protein): involved in, NAS PMID:8288128
- unc-83 (KASH domain-containing protein;Nuclear migration protein unc-83): involved in, IMP PMID:7262539
- unc-84 (Nuclear migration and anchoring protein unc-84): involved in, IMP PMID:7014288; IMP PMID:7262539
- vab-23 (C4H2-type domain-containing protein): involved in, IMP PMID:19799893
- vab-8 (Kinesin-like protein vab-8): involved in, IMP PMID:2361334
- xnp-1 (Transcriptional regulator ATRX homolog): involved in, IMP PMID:15649460
- xpa-1 (XPA C-terminal domain-containing protein): involved in, IMP PMID:18053776

Further genes annotated to more specific terms (13):
- bed-3 (Zinc finger BED domain-containing protein 3)
- dep-1 (Receptor-type tyrosine-protein phosphatase dep-1)
- hlh-8 (Twist-related protein)
- hpl-2 (Chromobox protein homolog hpl-2)
- let-23 (Receptor tyrosine-protein kinase let-23;receptor protein-tyrosine kinase)
- let-60 (Ras protein let-60)
- let-765 (Protein strawberry notch homolog)
- lip-1 (Dual specificity protein phosphatase lip-1)
- met-2 (Histone-lysine N-methyltransferase met-2)
- pat-2 (Integrin alpha pat-2)
- pat-3 (Integrin beta pat-3)
- sem-4 (Spalt-like protein sem-4)
- tln-1 (FERM domain-containing protein;I/LWEQ domain-containing protein;Talin central domain-containing protein)

Identifier: GO:0040025
Parent terms: is a animal organ development; part of nematode larval development
Child terms with annotated genes: vulval cell fate commitment (13)
